microRNA set: regulation of catalytic activity
Species: Homo sapiens
Database: miEAA, miRPathDB GO Biological process mature

microRNAs (87):
hsa-miR-1-3p, hsa-miR-100-5p, hsa-miR-106a-5p, hsa-miR-1181, hsa-miR-1255a, hsa-miR-1255b-5p, hsa-miR-125a-5p, hsa-miR-125b-5p, hsa-miR-126-3p, hsa-miR-128-3p, hsa-miR-130a-3p, hsa-miR-130b-3p, hsa-miR-133b, hsa-miR-135a-5p, hsa-miR-135b-5p, hsa-miR-138-5p, hsa-miR-140-5p, hsa-miR-143-3p, hsa-miR-145-5p, hsa-miR-146a-5p, hsa-miR-148a-3p, hsa-miR-152-3p, hsa-miR-155-5p, hsa-miR-15a-5p, hsa-miR-15b-5p,
hsa-miR-16-5p, hsa-miR-17-5p, hsa-miR-181a-5p, hsa-miR-182-5p, hsa-miR-185-5p, hsa-miR-18a-5p, hsa-miR-193b-3p, hsa-miR-195-5p, hsa-miR-196b-5p, hsa-miR-199a-3p, hsa-miR-199a-5p, hsa-miR-19a-3p, hsa-miR-200a-3p, hsa-miR-200b-3p, hsa-miR-200c-3p, hsa-miR-203a-3p, hsa-miR-205-5p, hsa-miR-206, hsa-miR-208a-3p, hsa-miR-208b-3p, hsa-miR-20a-5p, hsa-miR-21-5p, hsa-miR-214-3p, hsa-miR-218-5p, hsa-miR-22-3p,
hsa-miR-221-3p, hsa-miR-222-3p, hsa-miR-223-3p, hsa-miR-224-5p, hsa-miR-26a-5p, hsa-miR-29a-3p, hsa-miR-29b-3p, hsa-miR-29c-3p, hsa-miR-302a-5p, hsa-miR-30c-5p, hsa-miR-31-5p, hsa-miR-323a-3p, hsa-miR-34a-3p, hsa-miR-34a-5p, hsa-miR-34c-5p, hsa-miR-376c-3p, hsa-miR-378a-3p, hsa-miR-422a, hsa-miR-424-5p, hsa-miR-429, hsa-miR-451a, hsa-miR-487b-3p, hsa-miR-493-3p, hsa-miR-494-3p, hsa-miR-497-5p,
hsa-miR-503-5p, hsa-miR-625-5p, hsa-miR-663a, hsa-miR-6732-5p, hsa-miR-6838-5p, hsa-miR-708-5p, hsa-miR-892b, hsa-miR-9-5p, hsa-miR-92a-1-5p, hsa-miR-92a-3p, hsa-miR-93-5p, hsa-miR-96-5p
